OXA1L
Homo sapiens, miEAA, NPInter precursor

microRNAs (6):
- hsa-mir-107
- hsa-mir-196a-2
- hsa-mir-24-1
- hsa-mir-448
- hsa-mir-6838
- hsa-mir-98
